Organism: Homo sapiens
Source: ChEA3 tissue library, heart
Content: genes co-expressed with the factor in samples of this tissue

Co-expressed genes (300):
FAM53C, NOP14, BAHD1, CRAMP1, TECPR2, MON1B, RBM19, MORC2, MCM3AP, ZNF316, PCGF3, ING5, PABPC4, L3MBTL2, AGAP1, CLCN6, PDPK1, DIS3L2, PRKAB1, ZSWIM8, MNT, BCR, MTA1, ZNF629, PHKG2,
ODF2, CFAP410, RIPOR1, MYG1, WDR77, ZNF71, USP10, COG7, SLX4, HGS, ELOA, DAGLA, ZFTA, NUMA1, CSNK2A1, CCDC85C, UBOX5, UBE2L3, SELENON, NSFL1C, KAZN, EIF4ENIF1, RNF126, RPTOR, POMT1,
ZNRF1, PPFIA1, ERVK3-1, EIF4E2, CCDC86, YY1, EIF2B2, MROH1, ZNF341, NAA60, KCTD13, BANP, ELMO2, RHOBTB2, TAF5L, MYADM, CLUHP3, PLEKHO1, PA2G4, VPS51, RAD52, FKBP4, JMJD8, GFER, AFG3L1P,
AMMECR1L, ZNF174, RPP38, E4F1, RBFA, BET1L, WHR1, CTNS, ZNF205, MRPS2, CHTOP, ZSCAN32, ZBTB45, RITA1, MPDU1, ANKFY1, HSPA14, SHQ1, ACSF3, RCC1L, MED27, VPS52, VPS37B, PHB1, ACBD6,
METTL17, RELT, NEURL4, EMC9, HAUS5, ZNF778, RNF185, CROCCP2, EAF1, NOL10, ITFG2, CACFD1, BRD3OS, GFOD3P, CENPBD2P, CERS2, SIAH2, BMS1, IK, WDR81, AP1B1, MLEC, HAUS2, SUV39H1, POLR1E,
DONSON, EEF2KMT, ZNF710, ST6GALNAC6, GUSB, PRMT5, ESS2, SLC50A1, ZC3HC1, CCDC32, PSMD7, DFFB, EEF1D, KTI12, CARHSP1, CENPBD1P, IFT122, RBM4B, ALKBH6, GALNT11, OGFOD2, PELI3, RNF166, PDXDC1, PCTP,
SIAH1, DET1, TPCN2, SMURF1, NUDT14, DFFA, EIF2B4, LRRC37BP1, PCBP1, ZFP41, ZNF275, CROCC, KIAA1191, C14orf93, MED8, GPR162, PLEKHM2, DENND2B, ZDHHC4, POLR1H, AP4B1, MAZ, GPN1, SLC37A4, RCL1,
ZSWIM9, ZFAT, DCP1A, INCA1, JRK, FAM86B1, DDX19B, ORAI3, UTP4, ZNF593, THTPA, NFATC3, ZNHIT2, ZNF410, MAPKBP1, TCTN2, AGAP6, MRPS6, GPS2, FAM86C1P, ZC3H10, OS9, MAPK8IP1, PTPN9, WWOX,
PCBP2, CDC123, ST7, ATG101, TIRAP, EBPL, CICP14, AP000347.2, CSPG4, CSNK1A1, CHST12, CDK2, ARIH2, FAM168A, RUSC1, INTS12, HDAC3, FAM86B3P, KCNN2, TANGO6, GRAMD1A, DDX19A, SLC30A5, SLX1A, ARMC5,
TEN1-CDK3, ZNF133, USP3, TTC4, RRP7A, ZNF337, YAP1, TRIM39, KIF9, CSNK1G1, GNB5, NUTM2D, CAPN5, ZNF232, AARSD1, BRI3BP, SGSM2, ZNRF2P2, PARG, CHCHD5, C6orf47, POFUT1, IFT38, RPL7L1, PRDM4,
SERGEF, STRIP1, MED18, SLC22A20P, KIAA1614, IFNAR2, RASA4CP, TRIOBP, ABHD16A, DUS2, BCRP2, GLYCTK, MTRF1L, MAP2K1, CBY1, ZBED1, AC025335.1, EXOC3L2, PDPR, AGAP4, PITPNA, RIOX1, LL22NC03-80A10.6, SURF6, ERMAP,
KDM8, EMG1, PRRT3, HEATR3, MRPS31P5, ARMCX4, FBXO25, MED6, NOL12, CCDC28B, GBGT1, MSH5-SAPCD1, ABHD11, RP11-384K6.6, BPHL, RP11-574K11.31, WDTC1, L3MBTL1, CTNNBIP1, GTF3C2, CHRNA5, ANGEL1, SDHAP1, PPIE, TMEM102

Transcription factor: FOXK2 (forkhead box K2)
